Organism: Mus musculus
Source: miEAA, GO Annotations indirect mature

microRNAs (34):
mmu-miR-1199-5p, mmu-miR-129-1-3p, mmu-miR-129-2-3p, mmu-miR-132-3p, mmu-miR-136-5p, mmu-miR-149-5p, mmu-miR-150-5p, mmu-miR-15a-5p, mmu-miR-181a-5p, mmu-miR-1896, mmu-miR-1934-5p, mmu-miR-1971, mmu-miR-1981-5p, mmu-miR-22-3p, mmu-miR-223-3p, mmu-miR-29a-3p, mmu-miR-3064-5p, mmu-miR-3085-3p, mmu-miR-30e-5p, mmu-miR-324-3p, mmu-miR-329-3p, mmu-miR-3473c, mmu-miR-34a-5p, mmu-miR-350-3p, mmu-miR-362-3p,
mmu-miR-362-5p, mmu-miR-3970, mmu-miR-425-5p, mmu-miR-5127, mmu-miR-669f-3p, mmu-miR-672-5p, mmu-miR-7a-5p, mmu-miR-7b-5p, mmu-miR-99a-5p

microRNA set: regulation of DNA methylation (GO:0044030)
